# increased vacuolar arginine level

Organism: Schizosaccharomyces pombe
Source: PomBase single-locus phenotype annotations

A cell phenotype observed in the vegetative growth phase of the life cycle in which the amount of L-arginine measured in the vacuole is higher than normal.

Genes whose perturbation gives this phenotype (1):
- avt3 (vacuolar amino acid transmembrane transporter Avt3): avt3delta (deletion, Substance quantification) PMID:26083598

Identifier: FYPO:0004768
Synonyms: increased level of arginine in vacuole; increased vacuolar arginine level during vegetative growth; increased vacuolar L-arginine level
Parent terms: is a increased level of substance in vacuole; is a increased cellular arginine level
